# Abnormal Pituitary Gland Morphology MP:0000633

Organism: Mus musculus
Source: Enrichr library MGI Mammalian Phenotype Level 4 2024
Set type: genes associated with a phenotype
Resource: http://www.informatics.jax.org/

Genes (19):
- Bbs5 (Bardet-Biedl syndrome 5)
- Cacna2d2 (calcium channel, voltage-dependent, alpha 2/delta subunit 2)
- Drd2 (dopamine receptor D2)
- Fgf8 (fibroblast growth factor 8)
- Cycs (cytochrome c, somatic)
- Hesx1 (homeobox gene expressed in ES cells)
- Igsf1 (immunoglobulin superfamily, member 1)
- Lhx3 (LIM homeobox protein 3)
- Men1 (multiple endocrine neoplasia 1)
- MORC2
- Nr5a1 (nuclear receptor subfamily 5, group A, member 1)
- Pitx1 (paired-like homeodomain transcription factor 1)
- Pou3f2 (POU domain, class 3, transcription factor 2)
- Prl (prolactin)
- Prop1 (paired like homeodomain factor 1)
- Sox2 (SRY (sex determining region Y)-box 2)
- Sox3 (SRY (sex determining region Y)-box 3)
- Tle5 (TLE family member 5, transcriptional modulator)
- Vax1 (ventral anterior homeobox 1)
